Organism: Homo sapiens
Source: Enrichr library Rummagene signatures
Set type: gene sets mined from supplementary tables of open-access papers
Resource: https://rummagene.com/

Labelled up (66):
APOC2, ARNT, BCL2, BDNF, BIN1, CDKN1A, CDKN2A, CDKN2B, CRK, CSF2, E2F4, ELK4, FOXO1, GDI1, GDI2, GRIN1, GSK3A, GSK3B, HMGB1, HNF4A, HSP90AB1, HSP90AB3P, ICOS, ID2, IRS1,
ITGA5, ITK, KNG1, KPNA2, KPNA4, MAPK10, MAX, MET, NFKB2, NR1H3, OMG, PAK2, PIK3CB, PIK3R1, PIK3R2, PIK3R3, PIKFYVE, PLK1, PPARGC1A, PPP2CA, PPP2CB, PRL, RABEPK, RAC1, RASGRF2,
RBL1, RORC, RTN4R, RXRA, SKP2, SLC2A4, SMAD4, SORT1, SRC, SUMO2, TFDP1, TFDP3, TGFA, TIAM1, TRAT1, TSC1

Gene list: PMC4149353-pone.0102909.s007.xlsx-Cortex DLB UP-Unnamed 1
Study: PMC4149353
